# larval posterior pharyngeal gustatory receptor neuron PP2

Organism: Drosophila melanogaster
Source: Alliance of Genome Resources curated wild-type expression

Gustatory receptor neuron PP2 of the larval posterior pharyngeal sense organ. There is one of these cells per hemisphere and it expresses Gr33a, Gr66a, Gr32a, Gr22b, Gr39a.a and Gr39b.

Genes expressed here (7):
- Gr39a (Gustatory receptor 39a): (third instar larval stage, in situ reporter) PMID:27486388
- Gr22b (Gustatory receptor 22b): (third instar larval stage, in situ reporter) PMID:27486388
- Gr39b (Gustatory receptor 39b): (third instar larval stage, in situ reporter) PMID:27486388
- Gr32a (Gustatory receptor 32a): (third instar larval stage, in situ reporter) PMID:27486388
- Gr66a (Gustatory receptor 66a): (third instar larval stage, in situ reporter) PMID:27486388; (third instar larval stage, in situ reporter) PMID:27555807
- Gr93c (Gustatory receptor 93c): (third instar larval stage, in situ reporter) PMID:27486388
- Gr33a (Gustatory receptor 33a): (third instar larval stage, in situ reporter) PMID:27486388; (third instar larval stage, in situ reporter) PMID:27555807

Identifier: FBbt:00047441
Synonyms: GRN PP2; larval gustatory receptor neuron of the hypopharyngeal organ PP2
Parent terms: is a larval gustatory receptor neuron of the posterior pharyngeal sense organ
